microRNA set: SAMD9
Species: Homo sapiens
Database: miEAA, miRTarBase mature

microRNAs (1):
- hsa-miR-30a-5p
